Gene list: mesenteric vein
Species: Homo sapiens
Database: Harmonizome dataset TISSUES Text-mining Tissue Protein Expression Evidence Scores
Description: One of the large veins which return blood from the intestines. (BRENDA Tissue and Enzyme Source Ontology, BTO_0002781)
Set type: tissue
Association: protein-tissue associations from automated text-mining of biomedical literature
Measurement: association by text-mining

Genes (111):
- F5 (coagulation factor V)
- PROS1 (protein S)
- SERPINC1 (serpin family C member 1)
- F2 (coagulation factor II, thrombin)
- GCG (glucagon)
- INS (insulin)
- TAC1 (tachykinin precursor 1)
- TRPC7 (transient receptor potential cation channel subfamily C member 7)
- KNG1 (kininogen 1)
- SERTAD3 (SERTA domain containing 3)
- MTHFR (methylenetetrahydrofolate reductase)
- ALB (albumin)
- JAK2 (Janus kinase 2)
- NTS (neurotensin)
- NETO2 (neuropilin and tolloid like 2)
- PIGA (phosphatidylinositol glycan anchor biosynthesis class A)
- NPY (neuropeptide Y)
- EDN1 (endothelin 1)
- GPR83 (G protein-coupled receptor 83)
- SST (somatostatin)
- PLAT (plasminogen activator, tissue type)
- ENTPD2 (ectonucleoside triphosphate diphosphohydrolase 2)
- RPE (ribulose-5-phosphate-3-epimerase)
- CALCA (calcitonin related polypeptide alpha)
- EDN2 (endothelin 2)
- AAAS (aladin WD repeat nucleoporin)
- ABCB1 (ATP binding cassette subfamily B member 1)
- AVIL (advillin)
- OR6B2 (olfactory receptor family 6 subfamily B member 2)
- IGLL1 (immunoglobulin lambda like polypeptide 1)
- KLHL17 (kelch like family member 17)
- F3 (coagulation factor III, tissue factor)
- EDN3 (endothelin 3)
- F8 (coagulation factor VIII)
- CYP3A4 (cytochrome P450 family 3 subfamily A member 4)
- NLE1 (notchless homolog 1)
- IL33R (interleukin 33 receptor)
- SOD2 (superoxide dismutase 2)
- GAST (gastrin)
- GOT1 (glutamic-oxaloacetic transaminase 1)
- PLG (plasminogen)
- MIF (macrophage migration inhibitory factor)
- CSN1S1 (casein alpha s1)
- TCEA1 (transcription elongation factor A1)
- CHRFAM7A (CHRNA7 (exons 5-10) and FAM7A (exons A-E) fusion)
- VIP (vasoactive intestinal peptide)
- APOC1 (apolipoprotein C1)
- KCNJ13 (potassium inwardly rectifying channel subfamily J member 13)
- GH1 (growth hormone 1)
- GOT2 (glutamic-oxaloacetic transaminase 2)
- EVL (Enah/Vasp-like)
- APOA2 (apolipoprotein A2)
- F7 (coagulation factor VII)
- NANP (N-acetylneuraminic acid phosphatase)
- ADORA3 (adenosine A3 receptor)
- MAT1A (methionine adenosyltransferase 1A)
- GPBAR1 (G protein-coupled bile acid receptor 1)
- PROC (protein C, inactivator of coagulation factors Va and VIIIa)
- PPY (pancreatic polypeptide)
- IL31RA (interleukin 31 receptor A)
- EHMT1 (euchromatic histone lysine methyltransferase 1)
- KCNMA1 (potassium calcium-activated channel subfamily M alpha 1)
- TH (tyrosine hydroxylase)
- ICAM1 (intercellular adhesion molecule 1)
- PRB3 (proline rich protein BstNI subfamily 3)
- EDNRA (endothelin receptor type A)
- HPN (hepsin)
- ME3 (malic enzyme 3)
- RYR3 (ryanodine receptor 3)
- GGH (gamma-glutamyl hydrolase)
- CYSLTR2 (cysteinyl leukotriene receptor 2)
- AFP (alpha fetoprotein)
- NOS3 (nitric oxide synthase 3)
- CAT (catalase)
- ABCC3 (ATP binding cassette subfamily C member 3)
- NCOA1 (nuclear receptor coactivator 1)
- CFL1 (cofilin 1)
- CCL4 (C-C motif chemokine ligand 4)
- IL33 (interleukin 33)
- CAPNS1 (calpain small subunit 1)
- IL6 (interleukin 6)
- F9 (coagulation factor IX)
- KRT20 (keratin 20)
- PHB1 (prohibitin 1)
- PGRMC1 (progesterone receptor membrane component 1)
- UGT1A3 (UDP glucuronosyltransferase family 1 member A3)
- PDSS1 (decaprenyl diphosphate synthase subunit 1)
- TCN2 (transcobalamin 2)
- UGT1A7 (UDP glucuronosyltransferase family 1 member A7)
- APOLD1 (apolipoprotein L domain containing 1)
- UGT1A10 (UDP glucuronosyltransferase family 1 member A10)
- UGT1A8 (UDP glucuronosyltransferase family 1 member A8)
- UGT1A5 (UDP glucuronosyltransferase family 1 member A5)
- UGT1A4 (UDP glucuronosyltransferase family 1 member A4)
- UGT1A9 (UDP glucuronosyltransferase family 1 member A9)
- MEFV (MEFV innate immunity regulator, pyrin)
- LDLR (low density lipoprotein receptor)
- UGT1A1 (UDP glucuronosyltransferase family 1 member A1)
- ITGA2 (integrin subunit alpha 2)
- COG2 (component of oligomeric golgi complex 2)
- MMP7 (matrix metallopeptidase 7)
- MMP2 (matrix metallopeptidase 2)
- CALCR (calcitonin receptor)
- CDSN (corneodesmosin)
- SPTA1 (spectrin alpha, erythrocytic 1)
- ABO (ABO, alpha 1-3-N-acetylgalactosaminyltransferase and alpha 1-3-galactosyltransferase)
- KLKB1 (kallikrein B1)
- TIMP2 (TIMP metallopeptidase inhibitor 2)
- HAND2 (heart and neural crest derivatives expressed 2)
- ITGB1 (integrin subunit beta 1)
- IRF6 (interferon regulatory factor 6)
